# kidneys

Organism: Homo sapiens
Source: Harmonizome dataset GeneRIF Biological Term Annotations
Set type: biological term
Association: gene-biological term associations from literature-supported statements describing functions of genes
Measurement: association by literature curation

Genes (78):
- ACP2 (acid phosphatase 2, lysosomal)
- ADM (adrenomedullin)
- AGT (angiotensinogen)
- ANXA5 (annexin A5)
- APOE (apolipoprotein E)
- APOL1 (apolipoprotein L1)
- AQP1 (aquaporin 1 (Colton blood group))
- AQP2 (aquaporin 2)
- AQP3 (aquaporin 3 (Gill blood group))
- ATP6AP2 (ATPase H+ transporting accessory protein 2)
- B2M (beta-2-microglobulin)
- BMP5 (bone morphogenetic protein 5)
- BMP6 (bone morphogenetic protein 6)
- BMP7 (bone morphogenetic protein 7)
- CAPN1 (calpain 1)
- CAPNS1 (calpain small subunit 1)
- CCN1 (cellular communication network factor 1)
- CDH9 (cadherin 9)
- CHD1L (chromodomain helicase DNA binding protein 1 like)
- CNP (2',3'-cyclic nucleotide 3' phosphodiesterase)
- CNR1 (cannabinoid receptor 1)
- CNR2 (cannabinoid receptor 2)
- CST3 (cystatin C)
- CYP3A5 (cytochrome P450 family 3 subfamily A member 5)
- EPO (erythropoietin)
- FGF2 (fibroblast growth factor 2)
- GHR (growth hormone receptor)
- GRAP (GRB2 related adaptor protein)
- HIF1A (hypoxia inducible factor 1 subunit alpha)
- HLA-DQA1 (major histocompatibility complex, class II, DQ alpha 1)
- HNF1B (HNF1 homeobox B)
- IGF1 (insulin like growth factor 1)
- IHH (Indian hedgehog signaling molecule)
- IL18 (interleukin 18)
- IL6 (interleukin 6)
- IL9 (interleukin 9)
- ITGA3 (integrin subunit alpha 3)
- ITGB6 (integrin subunit beta 6)
- KCNJ2 (potassium inwardly rectifying channel subfamily J member 2)
- KL (klotho)
- L1CAM (L1 cell adhesion molecule)
- LCN2 (lipocalin 2)
- LHX1 (LIM homeobox 1)
- LYZ (lysozyme)
- MDK (midkine)
- MIR200B (microRNA 200b)
- MMP14 (matrix metallopeptidase 14)
- MT1A (metallothionein 1A)
- NES (nestin)
- NFKB1 (nuclear factor kappa B subunit 1)
- NOS2 (nitric oxide synthase 2)
- NOS3 (nitric oxide synthase 3)
- NPHP3 (nephrocystin 3)
- NPPB (natriuretic peptide B)
- OSM (oncostatin M)
- PDGFD (platelet derived growth factor D)
- PDK2 (pyruvate dehydrogenase kinase 2)
- PKD1 (polycystin 1, transient receptor potential channel interacting)
- PRKCD (protein kinase C delta)
- PRKX (protein kinase cAMP-dependent X-linked catalytic subunit)
- PTGS2 (prostaglandin-endoperoxide synthase 2)
- RPH3A (rabphilin 3A)
- SLC26A6 (solute carrier family 26 member 6)
- SLC26A7 (solute carrier family 26 member 7)
- SLC28A3 (solute carrier family 28 member 3)
- SLC29A1 (solute carrier family 29 member 1 (Augustine blood group))
- SLC2A9 (solute carrier family 2 member 9)
- SLC67A1-AS (SLC67A1 antisense RNA)
- SMARCB1 (SWI/SNF related BAF chromatin remodeling complex subunit B1)
- SPP1 (secreted phosphoprotein 1)
- TGFB1 (transforming growth factor beta 1)
- TGFB2 (transforming growth factor beta 2)
- TIMP3 (TIMP metallopeptidase inhibitor 3)
- TLR2 (toll like receptor 2)
- TLR4 (toll like receptor 4)
- TXN (thioredoxin)
- WWC1 (WW and C2 domain containing 1)
- ZEB2 (zinc finger E-box binding homeobox 2)
